cytoskeleton-dependent intracellular transport (GO:0030705)
Danio rerio, FishEnrichr library GO Biological Process 2018

Set type: genes annotated to a Gene Ontology biological process

Genes (18):
- ccdc88aa (coiled-coil and HOOK domain protein 88a)
- ccdc88b (coiled-coil and HOOK domain protein 88B)
- ccdc88c (coiled-coil and HOOK domain protein 88C)
- dync1i1
- dync1i2a (dynein, cytoplasmic 1, intermediate chain 2a)
- dync1i2b (dynein, cytoplasmic 1, intermediate chain 2b)
- hook1 (hook microtubule tethering protein 1)
- hook2 (hook microtubule tethering protein 2)
- kif1aa (kinesin family member 1Aa)
- kif1ab (kinesin family member 1Ab)
- kif1b (kinesin family member 1B)
- kif1c
- kif3b (kinesin family member 3B)
- kif3cb (kinesin family member 3Cb)
- kif5aa (kinesin family member 5A, a)
- kif5ab (kinesin family member 5A, b)
- kif5c (kinesin family member 5C)
- synj1 (synaptojanin 1)
